depletion
Homo sapiens, Harmonizome dataset GeneRIF Biological Term Annotations

Set type: biological term
Association: gene-biological term associations from literature-supported statements describing functions of genes
Measurement: association by literature curation

Genes (792):
A2M, AAK1, AATF, ABCA1, ABCB1, ABCC1, ABCC2, ACTB, ACTN4, ACTR3, ACTR8, ADAM10, ADAM17, ADAMTS5, AGK, AGR2, AIRE, AKAP8, AKT1, AKT2, ALB, AMH, ANG, ANO1, ANXA1,
ANXA2, AP4M1, APC, APC2, APCS, APLN, APOA1, APOBEC3G, APP, AQP2, AR, ARF4, ARF5, ARF6, ARHGDIB, ARHGEF2, ARHGEF7, ARRB1, ARRB2, ASAH1, ASF1B, ASH2L, ASPM, ATF4, ATF7IP,
ATG2A, ATG2B, ATP2B2, ATP6V1E1, ATR, AURKA, AURKB, B3GALT5, B3GALT5-AS1, BACE1, BACH1, BAG6, BANF1, BAX, BBC3, BCDIN3D, BCL2, BCL2L11, BGN, BIK, BIRC2, BIRC5, BLM, BMI1, BMP4,
BNIP3, BOLA1, BRAF, BRAP, BRCA1, BRCA2, BRF1, BRIP1, BSG, BUB1, BUB1B, C2CD2, CALM1, CAP1, CAPNS1, CASP1, CASP3, CAV1, CBL, CCNB1, CCND1, CCR5, CD163, CD22, CD36,
CD4, CD40LG, CD80, CD81, CD86, CD8A, CDC20, CDC42, CDC7, CDCA5, CDH1, CDK2, CDK20, CDK4, CDK6, CDKN1A, CDKN1B, CDKN2A, CDKN2B, CEBPG, CELF1, CENPA, CENPE, CEP120, CEP20,
CFL1, CGGBP1, CHD8, CHEK1, CHRM2, CILK1, CLDN16, CLDN2, CLIP1, CLSPN, CLTA, CLTC, CLTCL1, CLU, CNOT1, CNOT3, CNTROB, COL17A1, COL18A1-AS1, CPAP, CPB2, CPLX2, CRK, CSNK1E, CST3,
CTCF, CTLA4, CTNNB1, CTNND1, CTNS, CTSB, CUL4A, CXCL1, CXCL8, CXCR4, CYP11B2, CYP26A1, CYP2E1, DAB2, DAG1, DAPK3, DAXX, DBT, DCAF1, DDB1, DDIT4, DDR1, DDX1, DDX17, DDX24,
DDX5, DEK, DGUOK, DHCR24, DHX29, DHX9, DIAPH1, DICER1, DIXDC1, DKC1, DMPK, DNM1L, DNM2, DNMT1, DNMT3A, DNMT3B, DPYD, DRD1, DRD2, DRD3, DRD5, DROSHA, DSG3, DUSP10, DUSP6,
DYNC2H1, DYRK1B, DYSF, E2F1, E2F6, E4F1, EDC4, EGFR, EGLN1, EGLN2, EGLN3, EHD2, EIF2AK4, EIF3A, EIF3E, EIF3I, ELANE, ENG, ENGASE, ENO1, EP400, EPCIP, ERBB2, ERBB3, ERCC1,
ERCC6L, EREG, ESR1, ESR2, EWSR1, EXOG, EZH2, EZR, F7, F8, FABP7, FADD, FAM110C, FANCD2, FAS, FASLG, FBLIM1, FBXO28, FBXO5, FBXW7, FCGR1A, FCP1, FERMT1, FGF2, FGFR4,
FKBP10, FKRP, FLOT1, FLOT2, FMOD, FOSL1, FOXJ1, FOXM1, FOXO3, FTCD, FUS, FXN, G6PD, GABRB2, GAPDH, GATA1, GBA1, GBF1, GET4, GGA3, GMDS, GNA15, GNL3L, GOLGA2, GOLGB1,
GPX1, GRIK1, GSK3B, GSPT1, GSS, GUSB, GYG1, GYPA, H2AB2, H2AX, H2AZ1, H2BC12L, H3-3A, H3-4, HAMP, HCFC1, HDAC1, HDAC2, HDAC5, HDAC6, HDC, HDGFL3, HIF1A, HIF1AN, HIGD1A,
HIPK2, HK2, HLA-B, HMOX1, HNF4A, HNRNPD, HSD17B1, HSF1, HSP90AB1, HSPA1A, HSPA5, HSPB1, HTR1A, HTR2A, HTT, IBTK, ICAM1, IDO1, IFI44L, IFNA1, IFNB1, IFNG, IFT88, IGF1R, IGFBP3,
IGH, IL15, IL1A, IL22, IL4, IL6, IL6R, IL7, IMPA1, IMPA2, INPP4B, INSIG1, INSIG2, IRF1, IRS1, ITGA3, ITGAM, ITGAX, ITGB1, ITGB2, ITGB5, ITPR1, IVL, JAK3, JMJD1C,
KAT2B, KAT7, KCNA3, KCNE1, KCNJ12, KCNJ6, KCNK3, KCNK9, KCNQ2, KCNQ3, KDR, KIDINS220, KIF17, KIF18A, KIF1C, KIT, KL, KLHDC8B, KMT2D, KPNB1, KRAS, KRTAP11-1, KRTAP13-4, KRTAP19-5, L3MBTL1,
LACRT, LAMP2, LAPTM4B, LAS1L, LDLR, LEP, LIF, LIN7A, LINC00315, LINC00319, LINC00479, LMNA, LOX, LRRC3, LRRK2, LTA, LZTS1, MAD2L2, MAK, MAP3K5, MAP3K9, MAPK1, MAPK11, MAPK14, MAPK3,
MAPK8, MAPKAPK2, MAPRE1, MAPRE3, MARCHF2, MARF1, MCL1, MCM3AP, MCRS1, MDM2, ME2, MECP2, MET, MGMT, MIEF1, MIR122, MIR1247, MIR141, MIR145, MIR155, MIR181A1, MIR21, MIR30A, MIR367, MMP14,
MON2, MOV10, MPV17, MRAP, MRRF, MRTFA, MRTFB, MS4A1, MST1, MTHFR, MTOR, MUC5AC, MX1, MX2, MYC, MYCN, MYO9A, MYT1, MZT2A, NACA, NAMPT, NCAM1, NCK1, NCOA1, NCOA2,
NCOA3, NDRG1, NEDD9, NEK6, NEK7, NES, NF2, NFATC1, NFE2L2, NFKB1, NOB1, NOS1, NOS3, NOTCH1, NOX4, NPM1, NR3C1, NR3C2, NRP1, NSD2, NSD3, NUAK1, NUAK2, NUP155, NUP62,
NXF1, OLFM4, OLR1, OPA1, OPLAH, ORAI1, ORAI2, P2RX7, PABPC1, PAK1, PAK5, PARP1, PARP2, PAXIP1, PCLAF, PCNA, PCNT, PCOLCE, PCSK9, PDCD4, PDGFB, PDHB, PDSS1, PFN1, PGR,
PIK3CG, PIK3R1, PLCG1, PLD1, PLD2, PLEKHB2, PLK1, PLSCR1, PMAIP1, PML, POLA1, POLE, POLG, POLH, POLQ, POLR2A, POM121, PPA2, PPARA, PPARG, PPIA, PPIP5K2, PPM1A, PPP1CC, PPP2CA,
PRKAA2, PRKAB1, PRKCA, PRKCB, PRKCD, PRKCE, PRKCI, PRKDC, PRMT1, PRMT5, PRSS8, PSIP1, PTBP1, PTEN, PTGIR, PTGS2, PTH1R, PTK2, PTTG1, RAB11A, RAB11B, RAB1A, RAB5A, RAB7A, RAC1,
RAC3, RACK1, RAD17, RAD21, RAD50, RAD51, RAF1, RALBP1, RANBP2, RAP1A, RAP1GAP, RAPH1, RARA, RARG, RASSF1, RASSF6, RB1, RBBP5, RBFOX2, RBM14, RBM8A, RBP4, RBX1, RELA, RER1,
REV1, REV3L, RFC1, RGS14, RHOA, RHOB, RNF168, RNF8, RPA1, RPL11, RPL37, RPLP2, RPS6KB1, RPTOR, RRM2B, RTCB, RTE1, RTN4, RUNX1, RUVBL2, RWDD2B, RXRA, RYR1, S100A6, S100B,
SAMHD1, SASS6, SCAMP3, SCN5A, SCO2, SELENOW, SESN2, SFPQ, SFRP1, SFRP4, SFRP5, SFTPD, SGO1, SGTA, SIK2, SIRT1, SIRT3, SKA3, SLC10A4, SLC11A2, SLC16A2, SLC19A1, SLC19A3, SLC20A1, SLC23A1,
SLC23A2, SLC24A4, SLC25A47, SLC30A5, SLC30A6, SLC30A7, SLC31A1, SLC38A2, SLC39A14, SLC40A1, SLC4A1, SLC5A8, SLC6A3, SLC6A4, SLC8A1, SLC9A1, SMAD4, SMARCA1, SMARCA2, SMARCA4, SMC5, SMC6, SMG1, SMN1, SMYD3,
SNAI1, SNCA, SNW1, SNX1, SNX17, SOAT1, SOAT2, SOCS1, SOCS3, SOD1, SOD2, SOX5, SOX9, SP1, SP100, SPAG5, SPAG9, SPHK1, SPICE1, SPINK7, SPP1, SPTAN1, SQSTM1, SRC, SREBF1,
SREBF2, SRF, SRI, SRP14, SRRT, SRSF1, ST14, STAT3, STIL, STIM1, STIM2, STK11, STMN1, STRN4, STS, STUB1, STX16, STX5, STX6, SUCLA2, SUCLG1, SUCLG2, SULF1, SUZ12, SYMPK,
SYN1, SYNE1, TACC1, TAF15, TAF9, TAGLN, TAOK1, TARBP2, TBCE, TBCEL, TERC, TERT, TET1, TET2, TET3, TF, TFAP4, TFF1, TFRC, TGFA, TGFB1, TGFB3, THOC1, TIMELESS, TIMP2,
TK2, TNF, TNFSF10, TNFSF12, TNFSF13, TNKS, TOLLIP, TOM1L1, TOP2A, TP53, TP53BP1, TP53BP2, TPR, TRA, TRAP1, TRD, TRG, TRPC1, TRPC4, TRPM7, TRPV1, TRPV6, TSG101, TTF1, TWIST1,
TWNK, TXNL4A, UBAP1, UBASH3A, UBL4A, UBQLN1, UBQLN2, UBR5, UBTF, UBXN6, UCP2, UHRF1, UIMC1, UNC119, USF1, USP15, USP18, USP22, VAMP4, VAV1, VCP, VKORC1, VPS18, VPS35, VTI1A,
WAPL, WASF2, WASL, WDR5, WRN, WT1, XDH, XIAP, YBX1, YWHAQ, YY1, ZAP70, ZBTB33, ZBTB7A, ZFP36, ZW10, ZYX
